Organism: Homo sapiens
Source: UniBind robust binding sites (part 14 of 14)
Method: ChIP-seq peaks with a well-placed motif match, within 1000 bases of a transcription start site; from most of the collection's experiments

Genes with a site, most supported first, continued:
AC068946.3, AC009955.4, AC009955.2, ENSG00000228909, AC093843.2, RPL23P5, NYAP2, AC010735.1, SCYGR9, SCYGR2, SLC19A3, ENSG00000183514, LINC01807, RN7SL834P, LOC112268431, RNU6-451P, ENSG00000283202, ENSG00000270891, RPL23AP26, ENSG00000251485, ENSG00000204121, CHRNG, RN7SL359P, KCNJ13, PPFIA1P1,
ENSG00000242366, UGT1A6, UGT1A1, ENSG00000237784, ENSG00000231032, AC093915.1, ENSG00000231546, LOC105373953, ENSG00000222449, PRLH, ENSG00000288857, ENSG00000279484, AC012485.2, ENSG00000202099, MIR4441, AC079612.2, MIR4786, ENSG00000235861, ENSG00000224232, MIR3133, RNA5SP122, ENSG00000235351, AC114730.2, ENSG00000215023, AC093642.1,
DEFB132, RSPO4, SIRPB3P, LOC124904983, RPL7AP12, ENSG00000233578, LRRN4, AL096799.1, LINC01428, ENSG00000224711, RNU105B, ENSG00000286740, ENSG00000243961, RPS11P1, AL109837.3, AL161938.1, AL136460.1, AL133331.1, ENSG00000234265, MACROD2-IT1, AL138808.1, LOC613266, AL049794.2, OTOR, AL035045.1,
SNORD17, ENSG00000232943, ENSG00000243810, ENSG00000225803, ENSG00000234104, NKX2-2, ENSG00000225170, LINC00261, KRT18P3, ENSG00000228935, CST11, AL109954.1, CST13P, ENSG00000204662, CST4, ENSG00000227379, LOC110467521, DUX4L35, ENSG00000212717, LOC124900462, DEFB122, REM1, DEFB124, AL110115.1, RNA5SP481,
AL049539.1, ENSG00000237662, ENSG00000228958, AL031668.1, AL356652.1, SACK1C, CNBD2, SLA2, TLDC2, RN7SKP185, AL359555.1, AL391095.1, LOC124904974, SNORA71A, SNORA60, ENSG00000213959, RNU2-52P, MIR6871, ENSG00000235102, ENSG00000235088, RNU6-1018P, ENSG00000229892, ENSG00000233711, JPH2, MIR3646,
ENSG00000168746, AL031663.3, WFDC8, WFDC13, MIR3617, ENSG00000283757, GAPDHP54, RPL35AP, ENSG00000229853, ENSG00000289072, AL137078.1, AL049541.1, RNU7-144P, AL133342.1, SNORD12, ENSG00000277967, ENSG00000231878, RNU6-147P, RN7SL672P, AL050404.1, RNU6-347P, RNU7-6P, AL031674.1, RNU7-14P, AL133335.2,
RNA5SP487, ENSG00000235594, ENSG00000280387, FAM209B, RNU6-1146P, AL157414.2, ENSG00000235032, ENSG00000231005, PCK1, AL354984.1, ENSG00000270411, AL050327.1, LINC01711, MIR298, AL132655.1, TUBB1, ZNF831, MIR4533, CDH4-AS1, MIR4326, LOC100130587, MIR941-2, MIR941-4, MIR941-5, MIR941-1,
MIR941-3, MIR647, MIR1914, UCKL1-AS1, C20orf204, LOC102724023, LOC102724159, ENSG00000286146, MIR6724-4, ENSG00000278775, LINC01667, CR382287.2, ENSG00000275592, ENSG00000278106, ENSG00000224309, LOC105377134, ENSG00000277572, ABCC13, ENSG00000228600, RBMX2P1, ENSG00000288555, LOC105369292, ENSG00000224602, C21orf91-OT1, ENSG00000244676,
AF240627.1, ENSG00000279156, ENSG00000231136, LOC105372753, LINC00515, AP001596.1, ENSG00000215326, CLDN17, KRTAP26-1, KRTAP13-2, ENSG00000233036, ENSG00000227840, KRTAP8-1, KRTAP7-1, FBXW11P1, AP000254.2, ENSG00000230323, ENSG00000279690, EPCIP, LINC00945, USF1P1, RUNX1-AS1, RNU6-696P, ENSG00000289538, ENSG00000289927,
ENSG00000231123, ENSG00000238141, MIR6508, DSCAM-AS1, YRDCP3, ENSG00000280109, LOC124900472, ENSG00000289322, TFF2, UBASH3A, RNU6-1149P, PDE9A-AS1, AP001628.1, ENSG00000224100, MIR6070, PWP2, LOC105377139, MTND6P21, MTCYBP21, KRTAP12-2, PICSAR, LOC124905040, AJ011931.2, AJ239328.1, ENSG00000289224,
VWFP1, ENSG00000093100, AC016027.3, DGCR6, ENSG00000283809, ENSG00000270393, FAM246C, DGCR11, RPL34P35, ENSG00000281548, ENSG00000230485, LINC02891, AC007731.5, ENSG00000277971, AC007731.3, ENSG00000290981, ENSG00000229107, TUBA3GP, ENSG00000249333, IGLV8-61, ENSG00000225741, ENSG00000263366, ENSG00000228050, ENSG00000253889, ENSG00000253631,
IGLV3-27, IGLV3-22, IGLV3-16, ENSG00000237127, IGLV3-7, IGLL5, IGLJ4, IGLC4, IGLJ7, RAB36, ENSG00000234353, ENSG00000290958, ENSG00000224806, ENSG00000182351, AL022323.4, CRYBB3, RN7SKP169, Z95115.2, Z97353.2, ENSG00000236858, AL008638.1, AL020994.3, AL020994.1, LOC105372980, RN7SL162P,
LIF-AS1, LOC107985579, RPL13AP26, ENSG00000288153, MIR7109, ENSG00000227813, C22orf42, AL008723.1, Z82173.1, LARGE1-AS1, Z82196.1, RNU7-167P, C1QTNF6, SSTR3, MIR659, MIR6820, SOX10, BAIAP2L2, RN7SL704P, AL021707.1, AL021707.6, AL021707.7, APOBEC3A, ENSG00000259421, ENSG00000225720,
LOC101927202, CACNA1I, ENSG00000235647, ENSG00000229999, JTBP1, RNU6-375P, CHADL, AL008582.1, RNU6-476P, ENSG00000184068, MIR378I, ATP5MGL, SCUBE1-AS1, SHISAL1, ENSG00000279642, LOC339685, Z72006.1, Z82202.2, RPSAP32, CRB3P1, RN7SKP144, ENSG00000287720, ENSG00000275981, YWHAQP10, AC022382.1,
ENSG00000232901, FANCD2OS, AC034193.1, LOC102723663, ENSG00000213964, ENSG00000288952, RNA5SP123, KRT18P17, ENSG00000290044, GRIP2, RHBDF1P1, RNU6-454P, ENSG00000249786, COLQ, ENSG00000270409, ENSG00000279465, ENSG00000290787, SAP18P3, ENSG00000289130, KLHL25P1, POLE4P1, RN7SL296P, ENSG00000228112, LINC01811, AC123023.1,
ENSG00000235534, ENSG00000230067, ENSG00000224858, ENSG00000230409, DDTP1, RPL18AP7, RNU6-1227P, MIR6822, AC092053.6, MRPS31P1, ENSG00000252409, RN7SKP58, RNU4-78P, ENSG00000285539, CYP8B1, KRABD1-AS1, KRABD1, ENSG00000273291, ENSG00000232375, RN7SL517P, AC006058.1, ENSG00000280435, ENSG00000214820, SOCS5P3, CLEC3B,
CCR2, LTF, BOLA2P2, ENSG00000235695, ENSG00000274420, RPL17P16, ENSG00000231884, RNU7-128P, RN7SL321P, AC121247.1, ENSG00000235908, GNAT1, PPIAP69, ENSG00000280422, MIRLET7G, ENSG00000243696, MUSTN1, ENSG00000242142, CACNA2D3-AS1, LRTM1, RNU6-483P, ACOX2, RPL14P2, KRT8P35, ENSG00000240359,
LOC124906380, LINC00994, ENSG00000241101, ENSG00000239926, ADAMTS9-AS1, MAGI1-IT1, ENSG00000203647, AC114401.1, NDUFB4P1, UQCRHP4, CCDC137P1, MTCO3P47, PSMD12P1, PRDX5P1, MYLKP1, OR7E55P, EVA1CP5, LSP1P2, ENSG00000242953, ENSG00000172971, ENSG00000213450, RN7SKP61, AC108752.1, ENSG00000242828, AC099542.2,
LINC00971, ICE2P2, RNU6-712P, RNU6-488P, AC106719.1, RPL18AP8, OR5AC2, ENSG00000248365, OR5K1, ENSG00000285635, ARHGEF28P1, ENSG00000252989, ENSG00000232830, RNY1P12, AC020651.1, MIR548AB, ENSG00000240107, ENSG00000214405, LINC00635, HHLA2, LOC124900556, ENSG00000276763, AC078980.1, TMPRSS7, GCSAM,
TBILA, LOC105374042, ENSG00000283669, BTLA, CCDC80, ENSG00000242308, CD200R1L, LINC02044, ATP5PBP8, MIR568, ZBTB20-AS5, ENSG00000244157, ENSG00000243276, ENSG00000286584, ENSG00000242613, MIR198, MIR5682, ARGFX, SLC15A2, ENSG00000275348, AC112503.1, ENSG00000280042, ENO1P3, ENSG00000242001, ENSG00000239804,
ENPP7P4, ROPN1B, LOC124909425, AC063919.1, LOC124906280, RNA5SP138, AC133681.1, ENSG00000241673, H1-8, CARMIL2P1, AC083906.3, EVA1CP6, ALG1L2, AC097105.1, ENSG00000250129, ENSG00000249820, AC022296.4, ENSG00000201827, ENSG00000242337, ENSG00000214289, LOC102724019, SDHBP1, AC072039.2, SOX14, EEF1A1P25,
LOC124906339, TRIM42, ENSG00000288585, ENSG00000249986, ENSG00000241526, RPL19P6, RNU6-1294P, RNA5SP143, HLMR1, AC018450.1, ENSG00000244171, SLC9A9, ENSG00000241695, AC107021.1, ENSG00000241993, CPB1, TM4SF18-AS1, ENSG00000241985, ENSG00000240477, AC117386.2, ENSG00000289524, LOC124909446, ENSG00000242119, AC026347.1, RPL21P42,
LINC01487, ENSG00000243518, ENSG00000240489, ENSG00000242537, ENSG00000227709, ENSG00000230457, RFKP6, ENSG00000243675, SCARNA7, AC112770.1, TOMM22P6, ENSG00000242326, ENSG00000231516, HMGN1P8, ENSG00000213174, ENSG00000224426, RN7SKP234, EI24P1, EI24P6, ASS1P7, AC117465.1, AC026355.3, ENSG00000272660, AC090425.3, SOX2,
LINC01206, ENSG00000238837, AC131235.3, ENSG00000289500, LINC02069, NMRAL2P, ENSG00000234548, FETUB, ADIPOQ, ADIPOQ-AS1, ENSG00000233565, SST, RTP2, ENSG00000228804, ENAHP1, OSTN-AS1, AC069421.3, ENSG00000232874, AC108676.1, RPL24P6, ENSG00000271662, SMBD1P, MUC20, MUC4, KIF3AP1,
SLC51A, RN7SL434P, AC128709.1, ENSG00000234136, ENSG00000236246, ZNF595, LOC100288172, AC139887.4, AC139887.3, AC147067.2, MIR943, ENSG00000249047, ENSG00000278778, HGFAC, ENSG00000249522, LINC01396, ENSG00000250231, FAM86MP, RNA5SP154, LOC100129344, LOC100422637, LOC100422639, MIR572, LINC02270, ENSG00000242209,
KLF17P2, PFDN1P2, ENSG00000279379, ENSG00000251638, AC007106.1, ENSG00000276507, MIR1255B1, LOC105374409, RNU6-32P, ENSG00000224097, AC021148.2, RN7SL558P, RNA5SP159, KRT18P25, RPS2P21, LOC124900848, GABRB1, RPL21P52, ENSG00000249079, RPL37AP2, LINC02480, LNX1-AS1, LNX1-AS2, RN7SKP30, SPMAP2L,
ENSG00000248336, ENSG00000250768, RNU1-63P, ENSG00000248635, ENSG00000251529, ENAM-AS1, ENSG00000250877, LINC02499, CXCL8, ENSG00000249920, AC096759.2, CXCL10, AC034139.1, ENSG00000249278, MIR4450, ENSG00000234036, FTLP9, NAA11, ENSG00000248408, RPSAP39, LOC100419739, MTCYBP44, ENSG00000250546, SLC10A6, ENSG00000251411,
RN7SKP248, MTND1P19, RACK1P3, ADH4, ADH1A, ADH1C, EMCN, RNU6-462P, RN7SL89P, RN7SL55P, CFI, ENSG00000285330, RNU6-35P, ENSG00000288685, ENSG00000220924, AC104779.1, ENSG00000249259, ENSG00000250272, AC106892.1, ENSG00000230671, ADAD1, RPL34P12, LOC124900775, AC104664.1, ENSG00000248491,
SLC25A31, ENSG00000251195, AC093916.1, AC114741.1, PABPC4L, AC131956.2, RNU6-531P, ENSG00000179967, ENSG00000261268, ENSG00000286320, GYPE, GYPB, ENSG00000285783, SMAD1-AS1, RNA5SP165, AC105343.2, LOC102724700, RN7SL446P, RN7SL419P, AC106865.2, ENSG00000287226, RNU4-79P, ENSG00000249901, LOC124900922, PSME2P3,
ENSG00000248552, ENSG00000177803, LOC100288073, ENSG00000248546, RNU6-668P, TRIM75, AC079768.4, ENSG00000248755, LINC02504, LINC02269, LOC100419741, ENSG00000248249, AC097518.1, LOC105377557, RN7SKP13, ENSG00000290012, RNU2-34P, ENSG00000287349, LOC124900824, AC074194.1, ENSG00000250726, LOC124900589, LRP2BP-AS1, SORBS2-AS2, LTO1P1,
F11, ENSG00000213332, AC107050.1, AC108865.1, AC108865.2, ZFP42, FAUP3, TRIML1, LOC107986337, LINC02434, AC122138.1, RNA5SP175, ENSG00000224807, DUX4, ENSG00000250848, ENSG00000250645, CEP72, ENSG00000249650, AC122719.2, SLC6A3, LOC100130748, LINC02114, AC026719.1, LOC107986400, LOC105374629,
AC010451.2, ALG3P1, AC010266.1, ENSG00000278913, MIR4278, LINC02142, LOC105374645, AC025174.1, ENSG00000280251, ENSG00000279097, ENSG00000278877, AC027335.1, ENSG00000239112, ENSG00000280017, ENSG00000278865, ENSG00000279979, RNU6-429P, ENSG00000286970, ENSG00000250247, ENSG00000250250, RNA5SP179, ENSG00000250816, FTH1P10, AC026785.2, LINC02111,
H3Y2, ENSG00000249282, TAF11L12, LOC391768, AC106744.1, ENSG00000233974, ENSG00000279107, TRPC6P9, AC025475.2, ENSG00000250482, AC022447.2, RNU6-760P, ENSG00000249774, AC025178.1, RNU6-1079P, C1QTNF3, ENSG00000215156, AGXT2, ENSG00000248969, ENSG00000248349, ENSG00000279737, CAPSL, CAPSL-DT, AC093277.1, LOC124900196,
ENSG00000248120, AC008945.2, ENSG00000250711, AC025171.5, TUBAP14, AC008966.2, ASS1P9, RN7SL801P, ENSG00000280159, ENSG00000226810, MIR449B, ENSG00000249410, DDX4, IL31RA, RNU6-299P, RNA5SP184, ENSG00000251435, AC034245.1, AC008391.1, GAPT, LINC02108, AC034234.1, PART1, ENSG00000273701, ENSG00000275634,
CAB39P1, GNL3LP1, RPL3P6, LINC03122, RNU6-913P, LINC03123, LOC643307, ENSG00000249579, RPS2P23, LOC105379003, LOC124900989, RN7SL616P, NAIPP3, HMGN1P12, LOC100422013, ENSG00000251467, ENSG00000248942, ENSG00000196390, ENSG00000289535, ENSG00000251078, RNU6ATAC36P, SNORA47, RPS2P24, RNU6-211P, ENSG00000251552,
VCAN, ZP3P1, RNU6-448P, ENSG00000250359, AC016550.2, RPL10AP9, LOC124900200, RPS3AP22, ENSG00000250306, ENSG00000250377, ENSG00000213730, ENSG00000249353, RNU6-308P, RNU1-73P, ENSG00000249761, ENSG00000251193, CTBP2P4, ENSG00000250162, MTND4LP5, MTCO3P22, MTND3P19, LOC105379100, USP7P1, RACK1P1, ENSG00000248867,
KRT18P42, ENSG00000253224, ENSG00000250728, LINC02200, ZRSR2P1, AC094104.2, AC094104.1, CCT5P1, ENSG00000185641, AC034236.3, ENSG00000232916, AC010267.1, LINC02148, ENSG00000250678, FABP5P6, KRT8P33, AC016556.1, AC025465.2, ENSG00000289458, ENSG00000213630, ENSG00000250080, CSF2, IL4, ATP6V0E1P1, ENSG00000229738,
WSPAR, ENSG00000250564, RN7SL541P, MTND5P11, LINC02900, ENSG00000248351, MYOT, RNA5SP194, SLC23A1, AC011379.1, PCDHB1, AC005753.2, ENSG00000287726, ENSG00000250347, ARHGAP26-AS1, ENSG00000279679, ASS1P10, AC132803.1, POU4F3, ENSG00000250025, RN7SKP145, IL17B, RN7SL868P, CSF1R, GPX3,
SLC36A3, AC011337.1, RN7SKP232, LINC01933, LINC01470, RN7SL177P, MIR3141, AC010476.2, PPP1R2B, GARIN3, AC008676.1, ENSG00000244331, LOC100130177, AC025437.3, AC136424.2, ENSG00000253456, MIR146A, MRPL57P6, LOC102546299, RPS15P6, ENSG00000254066, LOC124900211, LOC124901131, RN7SL623P, ENSG00000253213,
ENSG00000213386, ENSG00000288737, ENSG00000253439, RNA5SP200, AC008663.3, ENSG00000250256, AC113346.1, ENSG00000248293, BRCC3P1, AC138956.2, MIR1271, AC113391.1, HK3, ENSG00000279821, ENSG00000170089, ENSG00000249129, NHP2, ENSG00000289726, RN7SL646P, AC008659.1, ENSG00000213328, LOC107986494, AC109479.3, SPATA31J1, ENSG00000249876,
RPS8P7, RNU6-525P, ENSG00000250749, RPL13P10, AC008443.8, ANKRD18FP, ENSG00000285578, LINC03066, AL033381.3, ENSG00000285603, AL031768.1, RNA5SP201, LOC100507336, ENSG00000217135, ENSG00000288548, ENSG00000220446, FARS2-AS1, ENSG00000218868, AL158817.1, ENSG00000219375, ENSG00000219993, ENSG00000219294, MIR5689HG, ENSG00000238076, GCM2,
ENSG00000235051, AL445430.2, ADTRP, AL157373.2, RN7SKP293, AL353152.1, RNU6-793P, RNU6-522P, ENSG00000287626, ENSG00000289953, ENSG00000274212, RNU6-1114P, ENSG00000287483, LINC00581, ENSG00000222515, ENSG00000260455, LOC124900220, AL031775.1, ENSG00000219681, RNU6-987P, H2BC1, H2AC1, ENSG00000216331, H3C5P, H2BC9,
BTN3A2, BTN3A1, ENSG00000290055, AL021918.4, H2BC14, H2AC14, H2BC16P, OR1F12P, ENSG00000231162, GPX5, KRT18P1, AL662791.1, OR2U1P, ENSG00000277881, MAS1LP1, LINC02829, ENSG00000270896, ENSG00000237042, ENSG00000231130, ENSG00000235290, ENSG00000224312, PPP1R11, LOC124900227, AL662873.1, ENSG00000229068,
MDC1-AS1, HCG20, RN7SKP186, HCG22, ENSG00000204528, ENSG00000230994, ENSG00000219797, AIF1, LY6G6C, ENSG00000235663, ENSG00000244255, ENSG00000248290, ENSG00000250535, HLA-DQB1-AS1, ENSG00000232080, ENSG00000234515, HLA-Z, RPS10P13, ENSG00000227154, LINC03135, BNIP5, ENSG00000216412, ENSG00000279942, ITGAEP1, TFGP1,
ENSG00000219273, LOC124900223, KCNK16, RNU1-54P, LOC105375050, LINC00951, RNU6-250P, AL359475.1, APOBEC2, ENSG00000225690, ENSG00000279284, LINC01276, MDFI, ENSG00000231102, PGC, AL365205.4, ENSG00000223946, CIMIP3, GUCA1ANB-GUCA1A, MIR6780B, LOC124900224, ENSG00000272442, ENSG00000229349, ADGRF1, TFAP2B,
ENSG00000289276, RN7SL244P, ENSG00000217527, AL034374.1, ENSG00000271338, KILH, BMP5, ENSG00000216859, LOC100128610, LGSN, ENSG00000218274, ENSG00000232389, NDUFAB1P1, KRT19P1, ENSG00000220515, ENSG00000234025, ENSG00000251360, RNU1-34P, ENSG00000220730, ENSG00000217488, ENSG00000231762, ENSG00000276064, ENSG00000230309, ENSG00000216352, LOC100132659,
KRT18P64, LINC02535, LOC100133102, ENSG00000215477, ENSG00000218313, ENSG00000279616, GABRR2, ENSG00000220871, ENSG00000220908, ENSG00000220505, RPS3P5, LOC124900225, ENSG00000200198, AL022067.1, RN7SL47P, RPL21P65, MIR587, OSTM1-AS1, ENSG00000228976, ATP5MFP2, DDO, ENSG00000213150, ENSG00000217041, RNU6-1115P, AL080317.1,
AL008730.1, Z99289.2, LOC124901497, ENSG00000236347, MARCKS, RPSAP43, ENSG00000218428, LOC100287430, RNU4-35P, LOC102723341, MTCL3, ENSG00000255330, AL034349.1, LOC100421246, EEF1A1P36, TAAR6, TAAR5, TAAR2, TAAR1, VNN2, ENSG00000216753, ENSG00000220378, ENSG00000218772, LINC03002, LOC124901407,
LOC101928373, AL023284.4, LOC124901409, ENSG00000213108, ENSG00000230533, ENSG00000283265, ENSG00000274594, AL031772.1, AL355337.1, ENSG00000288836, AL359382.2, LOC124901527, ENSG00000219622, AL450344.1, ENSG00000213089, ENSG00000213087, LOC102723831, AL078582.1, ENSG00000217085, LOC100421330, AL596202.1, MIR1202, ENSG00000218596, ENSG00000288910, ENSG00000217783,
ENSG00000213078, RNU6-786P, TULP4, CACYBPP3, OSTCP1, HNRNPH1P1, PNLDC1, MAS1, PACRG-AS1, AL031121.3, ENSG00000288648, ENSG00000213536, AL121935.2, TTLL2, TCP10L3, LINC02538, ENSG00000287594, ENSG00000237987, AL606970.2, AL606970.1, AL109924.4, ENSG00000223485, AL009176.1, LOC285804, AL008628.1,
AC093627.7, AC073094.1, AC074389.3, IMMP1LP3, GRIFIN, AC011284.1, ENSG00000283991, MMD2, SLC29A4, AC092171.2, MIR6874, RN7SL851P, PMS2CL, ENSG00000243531, AC004948.1, CPAMD8P1, ENSG00000270611, AC004160.1, AC004160.2, DGKB, LOC105375166, LOC105375168, LOC317727, LOC105375170, LINC02889,
PRPS1L1, AC003986.1, AC007001.1, ENSG00000231525, ASS1P11, RNA5SP227, AC002480.2, IL6-AS1, SNORD65C, ENSG00000227436, ENSG00000234999, AC004129.3, KIAA0087, ENSG00000214869, ENSG00000276771, HOXA2, AC004080.4, AC004080.2, ENSG00000277469, ENSG00000277553, EVX1, AC005162.2, ENSG00000235669, AC007036.3, ENSG00000281593,
AC005154.3, ENSG00000271027, SLC25A5P5, ENSG00000250756, RPS29P14, LOC124901612, AC007350.1, AC009262.1, NPSR1, MIR548N, AC007652.2, AC083864.1, MARK2P7, AC006960.2, ELMO1-AS1, RNU6-565P, LOC124900242, ENSG00000178503, GPR141, ENSG00000290149, CFAP144P1, AC010132.1, MIR3943, RNU7-35P, RPL18AP10,
AC004951.1, MIR6837, MIR4649, RNU6-1097P, AC073968.2, LOC730338, SUN3, RNU6-1091P, ROBO2P1, RRBP1P1, RAC1P9, AC092848.1, VSTM2A-OT1, ENSG00000288525, ENSG00000218586, ENSG00000230564, ENSG00000227491, ENSG00000224723, ENSG00000223836, ENSG00000224653, ENSG00000233918, AC069285.2, ENSG00000231523, ENSG00000271466, ENSG00000235720,
ENSG00000231264, AC115220.3, ENSG00000224458, ENSG00000286456, EEF1DP4, MTDHP1, ENSG00000232491, ENSG00000271064, ENSG00000230295, ENSG00000273142, RN7SL43P, AC006013.1, MTCO1P57, ABCF2P2, ENSG00000289042, RPL7AP77, ENSG00000279005, ENSG00000224273, DTX2P1-UPK3BP1-PMS2P11, RPL10P11, ENSG00000289996, ENSG00000230244, RPL7P30, STEAP4, DPY19L2P4,
PTTG1IP2, TVP23CP1, NIPA2P1, ERVW-1, SAMD9, ENSG00000225898, PON1, ENSG00000279525, ENSG00000279067, RPL7AP40, RN7SL478P, ENSG00000284840, CYP3A5, CYP3A4, STAG3, GPC2, MIR6840, RN7SL416P, RN7SL750P, AC254629.1, CLDN15, RNU6-1104P, ENSG00000278683, ENSG00000288749, ENSG00000233683,
LINC01007, AC005072.1, ENSG00000252824, MIR548O, ENSG00000233297, ENSG00000222386, LHFPL3-AS1, AC004917.1, LOC105375448, ENSG00000227968, ENSG00000278424, ENSG00000243621, RPL7AP42, ENSG00000223646, ENSG00000278894, LINC01393, ENSG00000231210, ENSG00000278482, ASZ1, ENSG00000224136, LINC02476, RNA5SP241, RNF148, LMOD2, RPS2P31,
PPIAP93, ENSG00000234071, LOC101928357, ENSG00000236105, FSCN3, ENSG00000240579, LEP, ENSG00000242162, ENSG00000241102, AC084864.1, ENSG00000278055, AC016831.6, LOC100133252, AC016831.5, RNU6-1010P, ENSG00000223436, AKR1B10, ENSG00000290805, ENSG00000227073, AC015987.1, PTN, AC078842.1, ENSG00000279483, ENSG00000233951, ENSG00000214815,
ENSG00000223721, RPL17P28, RNU6-911P, RNU1-58P, ENSG00000270512, ENSG00000241661, ENSG00000103200, ENSG00000261778, AC004918.4, OR9A4, PRSS3P3, ENSG00000242736, TRBV5-3, TRBV10-1, TRBV12-2, TRBV7-5, TRBV15, TRBV19, TRBV26, ENSG00000288882, ENSG00000244273, TRBJ1-4, TRBJ1-3, TRBJ1-5, TRBJ1-6,
TRBC1, TRBD2, ENSG00000239293, OR6V1, TAS2R40, AC073342.2, EPHA1-AS1, TAS2R41, OR2R1P, OR2F2, OR6B1, ENSG00000240621, NOBOX, CNTNAP2-AS1, ENSG00000239719, ENSG00000271664, SSPOP, ENSG00000213205, ENSG00000236408, ENSG00000228806, ENSG00000274637, ENSG00000201066, ENSG00000217825, LOC124901789, AC006967.2,
LINC00689, AC007269.1, AC100797.1, AC026950.2, AC019257.9, KBTBD11-AS1, AC019257.2, ENSG00000289473, AC245164.1, ENSG00000288782, AC115485.1, ENSG00000288580, DEFA5, ENPP7P1, RN7SL178P, PPP1R3B-AS1, RNU6-1151P, MIR597, MIR598, AF131215.5, MTMR9-AS1, FAM86B2, ENPP7P6, RNA5SP255, TUSC3,
ENSG00000248423, MRPL49P2, RNA5SP256, FGL1, MTND4LP26, LPL, AC023403.1, AC015468.3, LINC02153, AC087854.1, BIN3, ENSG00000289584, GNRH1, ENSG00000253100, AC011726.2, NUGGC, RNA5SP260, LINC02209, TUBBP1, MRPS7P1, AC137579.1, AC087362.2, AC087362.1, ADAM3A, ENSG00000254067,
ADAM18, SNORD65B, ENSG00000253396, AC113133.1, PLAT, RPL5P23, ENSG00000255497, SNX18P27, ENSG00000254070, RNU6-819P, LOC100420532, RNU6-665P, RNU6-519P, ENSG00000253843, LOC101929268, AC022915.3, LOC105375826, AC113145.1, ENSG00000254314, ST18, ENSG00000250494, ENSG00000274295, AC022034.4, LINC02984, ENSG00000206144,
NREPP2, AC113194.1, RNU105C, SOX17, AC084834.1, LOC286177, AC104051.1, LINC01602, AC012103.1, ENSG00000255397, ENSG00000237810, ENSG00000253894, AC104232.2, LINC00251, CRH, C8orf44, MCMDC2, LOC100288001, RNU7-102P, LOC100288097, ENSG00000287230, ENSG00000254213, AC111149.1, AC087672.1, ENSG00000253341,
CASC9, ENSG00000253391, LOC101927040, RPSAP47, RNU11-6P, RN7SL308P, LOC101927141, LOC100533622, LINC01419, AC015522.1, CNBD1, ENSG00000250962, COX6B1P6, RNU6-925P, ENSG00000253799, ENSG00000254182, ENSG00000251234, ENSG00000254283, AC083836.1, ENSG00000253105, AP003115.1, RNU6-703P, ENSG00000253468, POLR2K, ENSG00000253299,
ENSG00000289284, MIR7705, RN7SL563P, RNU6-1224P, RPL5P24, NPM1P52, MTCO1P4, MTCO2P4, RPS6P9, ENSG00000253318, ENSG00000251003, ENSG00000275905, PGAM1P13, RNA5SP275, TRHR, AP005357.1, LOC105375709, LINC00536, RN7SL228P, ENSG00000253271, AC021733.4, CYCSP23, ENPP2, AC091563.1, RNU6-875P,
ENSG00000254294, AC135166.1, FER1L6, MIR6844, MRS2P1, RN7SL329P, AC084116.1, LOC105375750, AC018714.2, ENSG00000271509, AC022973.5, LOC124900265, MIR5194, LOC124902027, AF228727.1, AF230666.2, AF230666.1, ENSG00000283176, ENSG00000283197, MTND2P7, ENSG00000278454, RPL23AP56, ZYXP1, ENSG00000251744, ENSG00000275078,
RNA5SP278, GPR20, ENSG00000289263, AC025839.1, MIR1302-7, SLURP1, ENSG00000250115, MAPK15, MIR6845, AC233992.1, ENSG00000232600, ENSG00000255182, ENSG00000255085, ENSG00000254618, AL449043.1, AL158832.1, ENSG00000291284, ENSG00000228132, RPL18AP11, IMP3P1, AKAP8P1, JKAMPP1, LURAP1L-AS1, RPL3P11, NFIB-AS1,
ENSG00000289969, CDCA4P1, ENSG00000215237, ENSG00000291185, LINC03041, ENSG00000285169, AL162725.2, MIR3152, SMNP, RNU4-26P, ENSG00000225027, ENSG00000237691, ENSG00000224854, ENSG00000277653, ENSG00000229060, KCTD10P1, ENSG00000223421, ENSG00000232203, ENSG00000225693, SPINK4, ENSG00000239392, ENSG00000279336, CCL19, SPATA31G1, AL357874.2,
HRCT1, ENSG00000225639, ENSG00000232454, RNU6-765P, CNTNAP3, ENSG00000237846, ENSG00000284116, ENSG00000284471, ENSG00000268951, LOC105376070, C9orf57, LINC01504, TMC1, AGAP1P2, CDCA7P2, ENSG00000236604, ENSG00000228248, MTND2P8, AL354733.2, SLC28A3, ENSG00000228095, KIF27P1, ENSG00000224887, ENSG00000214888, ENSG00000290882,
ENSG00000290883, ENSG00000238110, RPS10P3, BX470209.1, MIR4290HG, LOC105379829, RPL21P82, HSPE1P22, ENSG00000290645, SNORA84, MIR3651, AL157827.2, LOC100419515, SNX18P2, AL390760.1, AL583839.1, MIR548AU, MIRLET7D, ENSG00000224815, MIR2278, RNA5SP288, LOC158434, SUGT1P4-STRA6LP-CCDC180, HEMGN, MIR6854,
ENSG00000229338, KRT8P11, RN7SL75P, RPS2P35, ENSG00000200966, ENSG00000236763, PPP3R2, OR13C8, ENSG00000201583, ENSG00000289227, ENSG00000232486, RNU6-492P, ENSG00000236005, AL358779.1, ACTL7A, MIR32, RPL32P22, ENSG00000250068, ENSG00000271631, ENSG00000227482, ENSG00000214669, ENSG00000234692, ENSG00000274755, RN7SKP125, AHCYP2,
AL162424.1, ENSG00000261094, MIR7150, AC006450.1, ENSG00000231744, ENSG00000214593, AL356309.1, AL450263.1, AL360268.1, AL356481.3, RN7SL560P, LOC105376292, RN7SL665P, RPL19P15, ENSG00000288727, SNORD62B, CFAP77, RNU5D-2P, ENSG00000196205, AC002101.1, LOC100130548, ENSG00000279935, ENSG00000279813, ENSG00000213212, MAMDC4,
FUT7, ENSG00000236394, LOC124902338, STPG3, ENTPD8, MIR7114, ENSG00000290585, MT-CO1, MT-TW, MT-TA, MT-TN, MT-TC, MT-TY, MT-ND6, MT-CYB, MT-TE, ARSH, MXRA5, RPS5P8, ENSG00000228550, ENSG00000274923, ENSG00000225076, LIMK2P1, ENSG00000273800, RN7SKP290,
MRPL35P4, TLR7, TLR8-AS1, LINC01203, AC003035.2, ASB9, RN7SL658P, MIR548AM, BEND2, KLHL34, ENSG00000224204, ENSG00000225071, PCYT1B, MAGEB5, PPP4R3C, TASL, ENSG00000178556, ENSG00000230227, OTC, RNU7-164P, MPC1L, AC092473.2, ENSG00000226641, ENSG00000270280, PINCR,
NDP, EFHC2, ENSG00000233543, DUSP21, KRT8P14, RNU6-707P, S100A11P5, ENSG00000226971, SYP-AS1, GAGE2A, XAGE3, MIR6895, MPV17L2P1, MIR6857, RPL7AP71, PAGE3, MAGEH1, MIR4536-2, MIR4536-1, ARHGEF9, LOC128031833, FRMD8P1, AL034397.2, HEPH, BMI1P1,
ENSG00000172186, TRAPPC2LP1, SOCS5P4, ITGB1BP2, RNU6-1078P, ENSG00000225858, FXYD6P3, ENSG00000228492, ENSG00000273974, ENSG00000275254, ENSG00000275625, MIR325HG, RTL3, PPATP2, LPAR4, P2RY10, LOC124900504, ENSG00000215093, AL121823.1, SNX3P1X, CALM1P1, RNU6-934P, PPIAP90, ENSG00000237682, ARMCX1,
AC234775.4, NXF3, TCEAL5, TCEAL7, ENSG00000238049, H2BW1, ESX1, ENSG00000277673, CLDN2, RBM41, LOC101928335, ENSG00000275110, ENSG00000236080, LOC105373314, ASS1P5, RPL12P43, RBBP8P1, ENSG00000250995, RHOXF1-AS1, ENSG00000237757, TMEM255A, ENSG00000181511, MIR3672, DCAF12L2, GPR119,
ENSG00000241418, RNU1-115P, NT5DC1P2, MIR503, MIR424, PLAC1, ENSG00000284994, ENSG00000237833, LINC02931, ENSG00000173954, MCF2, ENSG00000236337, FMR1NB, RNU6-383P, GPR50, MAGEA10, ENSG00000231937, LOC100533997, PNMA5, ENSG00000235219, ATP2B3, PDZD4, OPN1LW, OR3B1P, F8,
SRD5A2P1, DPH3P2, TRPC6P1, AC010722.1, SNX3P1Y, ENSG00000274365, TSPY12P, ENSG00000236690, ENSG00000274502, DUX4L16, ENSG00000114374, ENSG00000286009, ENSG00000228411, CASKP1, MTCYBP2, RBMY2SP

Transcription factor: CTCF (CCCTC-binding factor)
